Organism: Candida albicans SC5314
Source: Gene Ontology annotations
Aspect: molecular function
Evidence codes: IBA biological aspect of ancestor; IDA direct assay; IEA electronic annotation; ISS sequence or structural similarity

Genes annotated directly (2):
- NCE103: enables, IDA PMID:19450983; IDA PMID:16303561; IDA PMID:20299219; IDA PMID:22209456; 2 more
- CAALFM_CR02780WA (uncharacterized protein): enables, IEA; IBA

GO term: carbonate dehydratase activity
Catalysis of the reaction: hydrogencarbonate + H+ = CO2 + H2O.
Identifier: GO:0004089
Synonyms: carbonic anhydrase activity
Parent terms: is a hydro-lyase activity
